# low-density lipoprotein particle binding

Organism: Xenopus tropicalis
Source: Gene Ontology annotations
Aspect: molecular function
Evidence codes: IBA biological aspect of ancestor

Binding to a low-density lipoprotein particle, a lipoprotein particle that is rich in cholesterol esters and low in triglycerides, is typically composed of APOB100 and APOE, and has a density of 1.02-1.06 g/ml and a diameter of between 20-25 nm.

Genes annotated directly: enables, IBA (7):
cd36, cd36l, colec12, msr1, scarb1, scarf1, stab2

Identifier: GO:0030169
Synonyms: LDL binding
Parent terms: is a lipoprotein particle binding
